Organism: Homo sapiens
Source: MSigDB 2026.2.Hs, GO cellular component

Members (18):
COL16A1, COL6A1, COL6A2, COL6A3, FBLN2, FBN1, FBN2, HSPG2, LTBP1, LTBP4, MFAP1, MFAP2, MFAP3, MFAP4, MFAP5, THSD4, VCAN, VTN

Gene set: GOCC_MICROFIBRIL
microfibril
Exact source: GO:0001527
